Norovirus Hu/GII.3/CBNU1/2006/KOR capsid protein
Homo sapiens, Enrichr library Virus-Host PPI P-HIPSTer 2020

Set type: human proteins that interact, or are predicted to interact, with a virus or viral protein
Resource: http://phipster.org/

Genes (30):
- AP2A1 (adaptor related protein complex 2 subunit alpha 1)
- APP (amyloid beta precursor protein)
- BAG3 (BAG cochaperone 3)
- CSNK2A1 (casein kinase 2 alpha 1)
- EP300 (EP300 lysine acetyltransferase)
- EZR (ezrin)
- FN1 (fibronectin 1)
- GAPDH (glyceraldehyde-3-phosphate dehydrogenase)
- GRB2 (growth factor receptor bound protein 2)
- ITGA4 (integrin subunit alpha 4)
- MSN (moesin)
- MXRA8 (matrix remodeling associated 8)
- NPM1 (nucleophosmin 1)
- SFN (stratifin)
- SQSTM1 (sequestosome 1)
- SRC (SRC proto-oncogene, non-receptor tyrosine kinase)
- STAT1 (signal transducer and activator of transcription 1)
- STAT3 (signal transducer and activator of transcription 3)
- TARS1 (threonyl-tRNA synthetase 1)
- TERF1 (telomeric repeat binding factor 1)
- TERF2 (telomeric repeat binding factor 2)
- TRGV3 (T cell receptor gamma variable 3)
- UBC (ubiquitin C)
- VCAM1 (vascular cell adhesion molecule 1)
- YWHAB (tyrosine 3-monooxygenase/tryptophan 5-monooxygenase activation protein beta)
- YWHAE (tyrosine 3-monooxygenase/tryptophan 5-monooxygenase activation protein epsilon)
- YWHAG (tyrosine 3-monooxygenase/tryptophan 5-monooxygenase activation protein gamma)
- YWHAH (tyrosine 3-monooxygenase/tryptophan 5-monooxygenase activation protein eta)
- YWHAQ (tyrosine 3-monooxygenase/tryptophan 5-monooxygenase activation protein theta)
- YWHAZ (tyrosine 3-monooxygenase/tryptophan 5-monooxygenase activation protein zeta)
